USF1 (upstream transcription factor 1) (part 7 of 7)
Homo sapiens, GTRD 20.06

Method: at least one ChIP-seq meta-cluster of the factor in the promoter, -1000 to +100 bp from the transcription start site

Bound genes, continued:
SPATA41, SPATA6, SPATA6L, SPATA7, SPATC1, SPATC1L, SPATS2, SPATS2L, SPC24, SPC25, SPCS1, SPCS2, SPCS3, SPCS3-AS1, SPDL1, SPDYA, SPDYC, SPECC1, SPECC1-DT, SPECC1L, SPECC1L-ADORA2A, SPECC1P2, SPEF1, SPEF2, SPEG,
SPEM2, SPEN, SPESP1, SPG11, SPG21, SPHK1, SPHK2, SPI1, SPIB, SPICE1, SPIDR, SPIN1, SPIN2A, SPIN2B, SPIN3, SPIN4, SPINDOC, SPINK4, SPINK9, SPINT2, SPIRE1, SPIRE2, SPMAP1, SPMAP2L, SPMIP4,
SPMIP8, SPNS1, SPNS2, SPNS3, SPO11, SPOCD1, SPOCK1, SPOCK2, SPON1, SPON2, SPOP, SPOPL, SPOUT1, SPP1, SPPL2A, SPPL2B, SPPL3, SPR, SPRED1, SPRED2, SPRED3, SPRING1, SPRTN, SPRY1, SPRY2,
SPRY4, SPRYD3, SPRYD4, SPRYD7, SPSB3, SPTAN1, SPTB, SPTBN1, SPTBN2, SPTBN4, SPTBN5, SPTLC1, SPTLC2, SPTSSA, SPTSSB, SPTY2D1, SPX, SQLE, SQLE-DT, SQOR, SQSTM1, SRA1, SRARP, SRBD1, SRC,
SRCAP, SRCAP-AS1, SRCIN1, SRD5A1, SRD5A3, SRD5A3-AS1, SREBF1, SREBF2, SREK1, SREK1IP1, SREK1IP1P2, SRF, SRFBP1, SRGAP1, SRGAP2, SRGAP2C, SRGAP3, SRGAP3-AS2, SRGAP3-AS4, SRI, SRL, SRM, SRP14, SRP14-DT, SRP19,
SRP54, SRP68, SRP72, SRP9, SRPK1, SRPK2, SRPK3, SRPRA, SRPRB, SRR, SRRD, SRRM1, SRRM2, SRRM2-AS1, SRRM3, SRRM5, SRRT, SRSF1, SRSF10, SRSF11, SRSF2, SRSF3, SRSF4, SRSF5, SRSF6,
SRSF7, SRSF8, SRSF9, SRXN1, SS18, SS18L1, SS18L2, SSB, SSBP1, SSBP2, SSBP3, SSBP4, SSC4D, SSC5D, SSH1, SSH2, SSH3, SSNA1, SSPN, SSR1, SSR2, SSR3, SSR4, SSR4P1, SSRP1,
SSTR1, SSTR3, SSTR5, SSTR5-AS1, SSU72, SSU72-AS1, SSUH2, SSX2IP, ST13, ST18, ST20, ST20-MTHFS, ST3GAL1, ST3GAL2, ST3GAL3, ST3GAL4, ST3GAL5, ST3GAL6, ST6GAL1, ST6GALNAC1, ST6GALNAC2, ST6GALNAC3, ST6GALNAC6, ST7-AS1, ST7-AS2,
ST7-OT4, ST7L, ST8SIA1, ST8SIA6, STAB1, STAC, STAC2, STAG1, STAG1-DT, STAG2, STAG3, STAG3L4, STAG3L5P, STAM, STAM-DT, STAM2, STAMBP, STAMBPL1, STAP2, STAR, STARD10, STARD13, STARD13-AS, STARD3, STARD3NL,
STARD4, STARD5, STARD6, STARD7, STARD8, STARD9, STAT1, STAT2, STAT3, STAT4-AS1, STAT5A, STAT5B, STAT6, STAU1, STAU2, STC2, STEAP1, STEAP2, STEAP2-AS1, STEAP3, STEEP1, STIL, STIM1, STIM1-AS1, STIM2,
STIM2-AS1, STIMATE, STIMATE-MUSTN1, STIP1, STK10, STK11, STK11IP, STK16, STK17A, STK17B, STK24, STK25, STK26, STK3, STK32A, STK32B, STK32C, STK33, STK35, STK36, STK38, STK38L, STK4, STK4-DT, STK40,
STKLD1, STMN1, STMN2, STMN3, STMND1, STMP1, STN1, STOM, STOML1, STOML2, STON1, STON2, STOX2, STPG1, STPG2, STPG3, STPG4, STRA6, STRADA, STRADB, STRAP, STRBP, STRIP1, STRIP2, STRN,
STRN3, STRN4, STT3A, STT3A-AS1, STT3B, STUB1, STUB1-DT, STUM, STX10, STX11, STX12, STX16, STX16-NPEPL1, STX17, STX18, STX18-AS1, STX1A, STX1B, STX2, STX3, STX4, STX5, STX5-DT, STX6, STX8,
STXBP1, STXBP2, STXBP3, STXBP4, STXBP5, STXBP5-AS1, STYK1, STYX, STYXL1, SUB1, SUCLA2, SUCLA2-AS1, SUCLG1, SUCLG2, SUCLG2-DT, SUCO, SUDS3, SUFU, SUGCT, SUGCT-AS1, SUGP1, SUGP2, SUGT1, SUGT1-DT, SUGT1P1,
SUGT1P3, SUGT1P4-STRA6LP, SUGT1P4-STRA6LP-CCDC180, SULF2, SULT1A1, SULT1C2, SULT2A1, SULT4A1, SULT6B1, SUMF2, SUMO1, SUMO2, SUMO3, SUN1, SUN2, SUOX, SUPT16H, SUPT20H, SUPT3H, SUPT4H1, SUPT5H, SUPT6H, SUPT7L, SUPV3L1, SURF1,
SURF2, SURF4, SURF6, SUSD1, SUSD4, SUSD6, SUV39H1, SUV39H2, SUZ12, SV2A, SV2B, SV2C, SVBP, SVIL, SVIL-AS1, SVIP, SVOP, SWAP70, SWI5, SWSAP1, SWT1, SYAP1, SYBU, SYCE1, SYCE2,
SYCE3, SYCN, SYCP2, SYDE1, SYDE2, SYF2, SYF2P2, SYK, SYMPK, SYN1, SYN2, SYN3, SYNCRIP, SYNDIG1L, SYNE1, SYNE3-AS1, SYNE4, SYNGAP1, SYNGR1, SYNGR2, SYNGR3, SYNGR4, SYNJ1, SYNJ2, SYNJ2BP,
SYNJ2BP-COX16, SYNM, SYNPO, SYNPO2, SYNPO2L-AS1, SYNPR, SYNRG, SYP, SYPL1, SYPL2, SYS1, SYS1-DBNDD2, SYT12, SYT13, SYT14, SYT17, SYT3, SYT5, SYT6, SYT7, SYT9-AS1, SYTL1, SYTL2, SYTL3, SYVN1,
SZRD1, SZT2, TAB1, TAB2, TAB3, TAC1, TAC3, TACC1, TACC2, TACC3, TACO1, TACR1, TACR2, TADA1, TADA2A, TADA2B, TADA3, TAF1, TAF10, TAF11, TAF12, TAF13, TAF15, TAF1A, TAF1A-AS1,
TAF1B, TAF1C, TAF1D, TAF2, TAF3, TAF4, TAF4B, TAF5, TAF5L, TAF6, TAF6L, TAF7, TAF7L, TAF8, TAF9, TAF9B, TAFA2, TAFA4, TAFAZZIN, TAGAP-AS1, TAGLN, TAGLN2, TAGLN3, TAL1, TALDO1,
TAMALIN, TAMM41, TANC1, TANC2, TANGO2, TANGO6, TANK, TAOK1, TAOK2, TAOK3, TAP1, TAP2, TAPBP, TAPBPL, TAPT1, TAPT1-AS1, TARBP1, TARBP2, TARDBP, TARS1, TARS2, TARS3, TAS1R1, TASOR, TASOR2,
TASP1, TAT-AS1, TATDN1, TATDN2, TATDN3, TAX1BP1, TAX1BP1-AS1, TAX1BP3, TBC1D1, TBC1D10A, TBC1D10B, TBC1D10C, TBC1D12, TBC1D13, TBC1D14, TBC1D15, TBC1D16, TBC1D17, TBC1D19, TBC1D2, TBC1D20, TBC1D22A, TBC1D22B, TBC1D23, TBC1D24,
TBC1D25, TBC1D2B, TBC1D30, TBC1D31, TBC1D32, TBC1D4, TBC1D5, TBC1D8, TBC1D8-AS1, TBC1D9, TBC1D9B, TBCA, TBCB, TBCC, TBCCD1, TBCD, TBCEL, TBCK, TBK1, TBKBP1, TBL1X, TBL1XR1, TBL2, TBL3, TBP,
TBPL1, TBPL2, TBX1, TBX10, TBX19, TBX2, TBX20, TBX3, TBX3-AS1, TBX4, TBX6, TBXA2R, TBXAS1, TCAF1, TCAIM, TCAM1P, TCAP, TCEA1, TCEA2, TCEAL1, TCEAL2, TCEAL3, TCEAL4, TCEAL5, TCEAL7,
TCEAL8, TCEAL9, TCEANC, TCEANC2, TCERG1, TCF12, TCF15, TCF19, TCF25, TCF3, TCF4, TCF7, TCF7L1, TCF7L1-IT1, TCF7L2, TCFL5, TCHP, TCIM, TCIRG1, TCL1B, TCN2, TCOF1, TCP1, TCP10L, TCP11,
TCP11L1, TCP11L2, TCTA, TCTN1, TCTN2, TCTN3, TDG, TDH, TDH-AS1, TDP1, TDP2, TDRD1, TDRD10, TDRD12, TDRD3, TDRD5, TDRD7, TDRD9, TDRG1, TDRKH, TDRKH-AS1, TEAD1, TEAD2, TEAD3, TEAD4,
TEC, TECPR1, TECPR2, TECR, TEDC1, TEDC2, TEF, TEFM, TEKT3, TEKT4P2, TEKTIP1, TELO2, Telomerase-vert, TEN1, TEN1-CDK3, TENM2, TENM3, TENM4, TENM4-AS1, TENT2, TENT4A, TENT4B, TENT5A, TENT5B, TENT5C,
TENT5C-DT, TENT5D, TEP1, TEPSIN, TERC, TERF1, TERF2, TERLR1, TERT, TES, TESC, TESK1, TESK2, TESMIN, TESPA1, TET1, TET2, TET3, TEX10, TEX11, TEX12, TEX14, TEX14BP, TEX15, TEX19,
TEX2, TEX22, TEX26-AS2, TEX261, TEX264, TEX28, TEX29, TEX30, TEX36-AS1, TEX38, TEX48, TEX53, TEX55, TEX56P, TEX9, TFAM, TFAP2A, TFAP2C, TFAP4, TFB1M, TFB2M, TFCP2, TFDP1, TFDP2, TFE3,
TFEB, TFG, TFIP11, TFIP11-DT, TFPT, TFR2, TFRC, TG, TGDS, TGFA, TGFB1, TGFB1I1, TGFB2, TGFB3, TGFBI, TGFBR1, TGFBR2, TGFBR3, TGFBRAP1, TGIF1, TGIF2, TGIF2-RAB5IF, TGILR, TGM1, TGM2,
TGM5, TGOLN2, TGS1, TH2LCRR, THADA, THAP1, THAP10, THAP11, THAP12, THAP2, THAP4, THAP5, THAP6, THAP7, THAP7-AS1, THAP8, THAP9, THAP9-AS1, THBS1, THBS3, THBS3-AS1, THBS4, THBS4-AS1, THEM4, THEM5,
THEM6, THEMIS2, THG1L, THNSL1, THOC1, THOC2, THOC3, THOC5, THOC6, THOC7, THOP1, THPO, THRA, THRAP3, THRB, THSD1, THSD4, THSD7B, THTPA, THUMPD1, THUMPD2, THUMPD3, THUMPD3-AS1, THYN1, TIA1,
TIAF1, TIAL1, TIALD, TIAM1, TIAM1-AS1, TICAM1, TICAM2, TICRR, TIFA, TIGAR, TIGD1, TIGD2, TIGD3, TIGD4, TIGD5, TIGD6, TIGD7, TIGIT, TIMCC, TIMELESS, TIMM10, TIMM10B, TIMM13, TIMM17A, TIMM17B,
TIMM21, TIMM22, TIMM23, TIMM23B, TIMM29, TIMM44, TIMM50, TIMM8A, TIMM8B, TIMM9, TIMMDC1, TIMP1, TIMP2, TIMP3, TINAGL1, TINCR, TINF2, TIPARP, TIPE1, TIPE2, TIPIN, TIPRL, TIRAP, TJAP1, TJP1,
TJP2, TJP3, TK1, TK2, TKFC, TKT, TKTL1, TKTL2, TLCD1, TLCD2, TLCD3A, TLCD3B, TLCD4, TLCD4-RWDD3, TLCD5, TLDC2, TLE1, TLE1-DT, TLE2, TLE3, TLE4, TLE5, TLE6, TLK1, TLK2,
TLL1, TLL2, TLN1, TLN2, TLR3, TLR4, TLR5, TLR6, TLX2, TM2D1, TM2D2, TM2D3, TM4SF1, TM4SF1-AS1, TM4SF19, TM4SF19-AS1, TM6SF1, TM7SF2, TM7SF3, TM9SF1, TM9SF2, TM9SF3, TM9SF4, TMA16, TMA7,
TMA7B, TMBIM1, TMBIM4, TMBIM6, TMC1, TMC4, TMC5, TMC5-AS1, TMC6, TMC7, TMC8, TMCC1, TMCC1-DT, TMCC2, TMCC3, TMCO1, TMCO4, TMCO6, TMED1, TMED10, TMED2, TMED3, TMED4, TMED5, TMED7,
TMED7-TICAM2, TMED8, TMED9, TMEFF1, TMEFF2, TMEM100, TMEM101, TMEM102, TMEM105, TMEM106A, TMEM106B, TMEM106C, TMEM107, TMEM108, TMEM109-DT, TMEM11, TMEM11-DT, TMEM114, TMEM115, TMEM116, TMEM117, TMEM120A, TMEM120B, TMEM121, TMEM123,
TMEM123-DT, TMEM125, TMEM126A, TMEM126B, TMEM127, TMEM128, TMEM129, TMEM130, TMEM131, TMEM131L, TMEM132A, TMEM132D-AS1, TMEM132E-DT, TMEM134, TMEM135, TMEM138, TMEM140, TMEM141, TMEM143, TMEM144, TMEM145, TMEM147, TMEM147-AS1, TMEM14A, TMEM14B,
TMEM14B-DT, TMEM14C, TMEM150A, TMEM150B, TMEM158, TMEM160, TMEM161A, TMEM161B, TMEM161B-DT, TMEM163, TMEM164, TMEM165, TMEM167A, TMEM167B, TMEM167B-DT, TMEM168, TMEM169, TMEM17, TMEM170A, TMEM170B, TMEM171, TMEM175, TMEM176A, TMEM176B, TMEM177,
TMEM178B, TMEM179B, TMEM18, TMEM18-DT, TMEM181, TMEM182, TMEM183A, TMEM184A, TMEM184B, TMEM184C, TMEM185B, TMEM186, TMEM187, TMEM190, TMEM191A, TMEM191B, TMEM192, TMEM198, TMEM198B, TMEM200A, TMEM200B, TMEM201, TMEM203, TMEM204, TMEM205,
TMEM208, TMEM209, TMEM210, TMEM214, TMEM216, TMEM217, TMEM218, TMEM219, TMEM220-AS1, TMEM221, TMEM222, TMEM223, TMEM229B, TMEM230, TMEM231, TMEM232, TMEM233, TMEM234, TMEM237, TMEM242, TMEM243, TMEM245, TMEM246-AS1, TMEM248, TMEM25,
TMEM250, TMEM253, TMEM254, TMEM255B, TMEM256, TMEM258, TMEM259, TMEM260, TMEM263, TMEM263-DT, TMEM265, TMEM266, TMEM267, TMEM268, TMEM271, TMEM272, TMEM273, TMEM278, TMEM30A-DT, TMEM33, TMEM35B, TMEM37, TMEM38A, TMEM39A, TMEM39B,
TMEM40, TMEM41A, TMEM41B, TMEM42, TMEM43, TMEM44, TMEM45A, TMEM47, TMEM50A, TMEM50B, TMEM51, TMEM51-AS1, TMEM51-AS2, TMEM52, TMEM54, TMEM59, TMEM60, TMEM62, TMEM63A, TMEM63B, TMEM63C, TMEM64, TMEM65, TMEM67, TMEM68,
TMEM69, TMEM70, TMEM72, TMEM72-AS1, TMEM74B, TMEM79, TMEM80, TMEM82, TMEM86A, TMEM86B, TMEM87A, TMEM87B, TMEM8B, TMEM9, TMEM91, TMEM92, TMEM94, TMEM95, TMEM97, TMEM98, TMEM9B, TMF1, TMLHE, TMOD1, TMOD2,
TMOD3, TMPO, TMPO-AS1, TMPOP2, TMPPE, TMPRSS11CP, TMPRSS12, TMPRSS4, TMSB10, TMSB4X, TMSB4XP4, TMT1B, TMTC2, TMTC3, TMTC4, TMUB1, TMUB2, TMX1, TMX2, TMX2-CTNND1, TMX3, TMX4, TNFAIP1, TNFAIP2, TNFAIP3,
TNFAIP8, TNFRSF10A, TNFRSF10A-DT, TNFRSF10B, TNFRSF10C, TNFRSF10D, TNFRSF11A, TNFRSF12A, TNFRSF14, TNFRSF19, TNFRSF1A, TNFRSF1B, TNFRSF21, TNFRSF25, TNFRSF4, TNFRSF6B, TNFRSF8, TNFSF10, TNFSF12, TNFSF13, TNFSF13B, TNFSF14, TNFSF4, TNFSF9, TNIK,
TNIP1, TNIP2, TNK1, TNK2, TNKS, TNKS2, TNKS2-DT, TNNC1, TNNC2, TNNI1, TNNI3, TNNT1, TNNT2, TNNT3, TNPO1, TNPO2, TNPO3, TNRC18, TNRC6A, TNRC6B, TNRC6C, TNRC6C-AS1, TNS1, TNS2, TNS2-AS1,
TNS3, TNS4, TNXB, TOB1, TOB1-AS1, TOB2, TOE1, TOGARAM1, TOGARAM2, TOLLIP, TOLLIP-DT, TOM1, TOM1L1, TOM1L2, TOMM20, TOMM20L, TOMM22, TOMM34, TOMM40, TOMM40L, TOMM5, TOMM6, TOMM7, TONSL, TOP1,
TOP1MT, TOP2A, TOP2B, TOP3A, TOP3B, TOP6BL, TOPBP1, TOR1A, TOR1AIP1, TOR1AIP2, TOR1B, TOR2A, TOR3A, TOR4A, TOX, TOX-DT, TOX3, TOX4, TP53, TP53BP1, TP53BP2, TP53I11, TP53I13, TP53I3, TP53INP1,
TP53INP2, TP53RK, TP53TG1, TP73, TP73-AS2, TPBGL, TPCN1, TPCN2, TPD52, TPD52L1, TPD52L2, TPGS1, TPGS2, TPH2, TPI1, TPI1P2, TPK1, TPM1, TPM2, TPM3, TPM3P9, TPM4, TPMT, TPP1, TPP2,
TPPP, TPPP3, TPR, TPRA1, TPRG1, TPRG1L, TPRKB, TPRN, TPSD1, TPSG1, TPSP2, TPST1, TPST2, TPT1, TPTEP1, TPX2, TRA2A, TRA2B, TRABD, TRABD-AS1, TRABD2B, TRADD, TRAF1, TRAF2, TRAF3IP2,
TRAF3IP2-AS1, TRAF4, TRAF5, TRAF6, TRAF7, TRAFD1, TRAIP, TRAJ50, TRAJ7, TRAK1, TRAK2, TRAM1, TRAM1L1, TRAM2, TRAM2-AS1, TRANK1, TRAP1, TRAPPC1, TRAPPC10, TRAPPC11, TRAPPC12, TRAPPC13, TRAPPC14, TRAPPC2, TRAPPC2B,
TRAPPC2L, TRAPPC3, TRAPPC4, TRAPPC5, TRAPPC6A, TRAPPC6B, TRAPPC8, TRAPPC9, TRAV13-2, TRAV18, TRAV3, TRAV8-2, TRBJ2-3, TRBJ2-4, TRBJ2-5, TRBJ2-6, TRBJ2-7, TRBV13, TRBV20-1, TRBV20OR9-2, TRBV21OR9-2, TRBV7-1, TRCR1, TRDJ4, TRDMT1,
TRDV3, TREH, TRERF1, TREX1, TREX2, TRG-AS1, TRGV1, TRGV2, TRGV4, TRGV5, TRGV5P, TRGV7, TRGV9, TRHDE, TRIAP1, TRIB1, TRIB2, TRIB3, TRIM10, TRIM11, TRIM11-AS1, TRIM13, TRIM14, TRIM15, TRIM16,
TRIM16L, TRIM2, TRIM21, TRIM22, TRIM23, TRIM24, TRIM25, TRIM26, TRIM27, TRIM28, TRIM29, TRIM3, TRIM32, TRIM33, TRIM35, TRIM36, TRIM37, TRIM38, TRIM39, TRIM4, TRIM41, TRIM44, TRIM45, TRIM46, TRIM47,
TRIM5, TRIM50, TRIM52, TRIM55, TRIM56, TRIM58, TRIM59, TRIM59-IFT80, TRIM6, TRIM6-TRIM34, TRIM62, TRIM63, TRIM65, TRIM67, TRIM67-AS1, TRIM68, TRIM69, TRIM7, TRIM72, TRIM8, TRIM9, TRIO, TRIOBP, TRIP10, TRIP11,
TRIP12, TRIP13, TRIP4, TRIP6, TRIQK, TRIR, TRIT1, TRMO, TRMT1, TRMT10A, TRMT10B, TRMT10C, TRMT11, TRMT112, TRMT13, TRMT1L, TRMT2A, TRMT2B, TRMT44, TRMT5, TRMT6, TRMT61A, TRMT61B, TRMT9B, TRMU,
TRNAU1AP, TRNP1, TRNT1, TROAP, TRPC1, TRPC2, TRPC4, TRPC4AP, TRPM1, TRPM2, TRPM4, TRPM7, TRPM8, TRPS1, TRPT1, TRPV2, TRPV3, TRPV4, TRRAP, TRUB1, TRUB2, TSACC, TSC1, TSC2, TSC22D1,
TSC22D2, TSC22D3, TSC22D4, TSEN15, TSEN2, TSEN34, TSEN54, TSFM, TSG101, TSGA10, TSHR, TSHZ1, TSKU, TSKU-AS1, TSLIG1, TSLIG2, TSLIG3B, TSLIG3C, TSLP, TSN, TSNARE1, TSNAX, TSNAX-DISC1, TSNAX-DT, TSNAXIP1,
TSPAN10, TSPAN12, TSPAN14, TSPAN18, TSPAN19, TSPAN2, TSPAN3, TSPAN31, TSPAN32, TSPAN33, TSPAN4, TSPAN5, TSPAN6, TSPAN7, TSPAN9, TSPEAR-AS1, TSPO, TSPOAP1, TSPOAP1-AS1, TSPYL1, TSPYL2, TSPYL4, TSPYL5, TSR1, TSR2,
TSR3, TSSC2, TSSC4, TSSK3, TSSK6, TST, TSTD1, TSTD2, TSTD3, TTBK1, TTBK2, TTC1, TTC12, TTC12-DT, TTC13, TTC14, TTC14-DT, TTC16, TTC17, TTC19, TTC21A, TTC21B, TTC22, TTC23, TTC23L,
TTC23L-AS1, TTC24, TTC27, TTC28, TTC28-AS1, TTC3, TTC31, TTC32, TTC33, TTC34, TTC36-AS1, TTC38, TTC39A, TTC39B, TTC39C, TTC39C-AS1, TTC4, TTC41P, TTC5, TTC6, TTC7A, TTC7B, TTC8, TTC9C, TTF1,
TTF2, TTI1, TTI2, TTK, TTL, TTLL1, TTLL11, TTLL12, TTLL13, TTLL3, TTLL4, TTLL5, TTLL6, TTLL7, TTLL9, TTPA, TTPAL, TTTY14, TTYH1, TTYH2, TTYH3, TUB, TUBA1A, TUBA1B, TUBA1C,
TUBA3D, TUBA3E, TUBA3FP, TUBA4A, TUBA4B, TUBA8, TUBAP12, TUBB, TUBB2A, TUBB2B, TUBB3, TUBB4A, TUBB4B, TUBB6, TUBB8P1, TUBB8P11, TUBD1, TUBE1, TUBG1, TUBG2, TUBGCP2, TUBGCP3, TUBGCP4, TUBGCP5, TUBGCP6,
TUFM, TUFT1, TULP3, TULP4, TUNAR, TUSC1, TUSC2, TUSC3, TUT1, TUT4, TUT7, TVP23A, TVP23B, TVP23C, TVP23C-CDRT4, TWF1, TWF2, TWF2-DT, TWNK, TWSG1, TWSG1-DT, TXLNA, TXLNB, TXLNG, TXLNGY,
TXN, TXN2, TXNDC11, TXNDC12, TXNDC15, TXNDC16, TXNDC17, TXNDC2, TXNDC5, TXNDC9, TXNIP, TXNL1, TXNL4A, TXNL4B, TXNRD1, TXNRD2, TXNRD3, TYK2, TYMP, TYMS, TYRO3, TYSND1, TYW1, TYW1B, TYW2,
TYW3, TYW5, TZMP1, U2AF1L4, U2AF2, U2SURP, U2SURP-AS1, U47924.2, U7, U73169.1, UACA, UAP1, UAP1L1, UBA1, UBA2, UBA3, UBA5, UBA52, UBA6, UBA6-DT, UBA7, UBAC1, UBAC2, UBAC2-AS1, UBALD1,
UBALD2, UBAP1, UBAP1L, UBAP2, UBAP2L, UBASH3B, UBB, UBC, UBE2A, UBE2B, UBE2C, UBE2D1, UBE2D2, UBE2D3, UBE2D4, UBE2E1, UBE2E2, UBE2E2-DT, UBE2E3, UBE2F, UBE2F-SCLY, UBE2G1, UBE2G2, UBE2H, UBE2I,
UBE2I-AS1, UBE2J1, UBE2J2, UBE2K, UBE2L3, UBE2L5, UBE2L6, UBE2M, UBE2N, UBE2O, UBE2Q1, UBE2Q2, UBE2Q2P1, UBE2Q2P13, UBE2R2, UBE2S, UBE2T, UBE2V1, UBE2V1P4, UBE2V2, UBE2W, UBE2Z, UBE3A, UBE3B, UBE3C,
UBE3D, UBE4A, UBE4B, UBFD1, UBIAD1, UBL3, UBL4A, UBL5, UBL7, UBL7-DT, UBLCP1, UBN1, UBN2, UBOX5, UBP1, UBQLN1, UBQLN1-AS1, UBQLN2, UBQLN4, UBR1, UBR2, UBR3, UBR4, UBR5, UBR7,
UBTD1, UBTF, UBXN1, UBXN10, UBXN10-AS1, UBXN11, UBXN2A, UBXN2B, UBXN4, UBXN6, UBXN7, UBXN8, UCA1, UCHL1, UCHL1-DT, UCHL3, UCHL5, UCK1, UCK2, UCKL1, UCN2, UCP1, UCP2, UCP3, UEVLD,
UFC1, UFD1, UFD1-AS1, UFL1, UFM1, UFSP1, UFSP2, UGCG, UGDH, UGDH-AS1, UGGT1, UGGT2, UGP2, UGT1A1, UGT2A3, UGT2B11-AS1, UGT3A2, UGT8, UHMK1, UHRF2, UICLM, UIMC1, ULBP1, ULBP2, ULBP3,
ULK1, ULK2, ULK3, ULK4, UMAD1, UMOD, UMODL1, UMPS, UNC119, UNC119B, UNC13A, UNC13B, UNC13D, UNC45A, UNC45B, UNC50, UNC5B, UNC5B-AS1, UNC5D, UNC79, UNC93B1, UNG, UNK, UNKL, UNKL-AS1,
UPB1, UPF1, UPF2, UPF3A, UPF3B, UPK1B, UPK2, UPP1, UPRT, UQCC1, UQCC2, UQCC3, UQCC4, UQCC5, UQCC6, UQCR10, UQCR11, UQCRB, UQCRB-AS1, UQCRC1, UQCRC2, UQCRFS1-DT, UQCRH, UQCRHL, UQCRQ,
URAHP, URB1, URB2, URGCP, URGCP-MRPS24, URI1, URM1, UROC1, UROD, UROS, USB1, USE1, USF1, USF2, USF3, USH1C, USH1G, USHBP1, USO1, USP1, USP10, USP11, USP12, USP13, USP14,
USP15, USP16, USP19, USP2, USP2-AS1, USP20, USP21, USP22, USP24, USP25, USP27X, USP27X-DT, USP28, USP3, USP3-AS1, USP30, USP31, USP32, USP33, USP34, USP34-DT, USP35, USP36, USP37, USP38,
USP38-DT, USP39, USP4, USP40, USP41P, USP42, USP43, USP44, USP45, USP46, USP47, USP48, USP49, USP5, USP51, USP53, USP54, USP6NL, USP6NL-AS1, USP7, USP7-AS1, USP8, USP9X, USPL1, UST,
UTP11, UTP14A, UTP15, UTP18, UTP20, UTP23, UTP25, UTP3, UTP4, UTP6, UTRN, UTS2B, UTS2R, UTY, UVRAG, UVSSA, UXS1, UXT, UXT-AS1, VAC14, VAC14-AS1, VAMP2, VAMP3, VAMP4, VAMP7,
VAMP8, VANGL1, VANGL2, VAPA, VAPB, VARS1, VARS2, VASH2, VASN, VASP, VAT1, VAT1L, Vault, Vault-3, VAV1, VAV2, VAV3, VAX2, VBP1, VCAN, VCF1, VCF2, VCL, VCP, VCPIP1,
VCPKMT, VDAC1, VDAC2, VDAC2P4, VDAC3, VDR, VEGFA, VEGFB, VEGFC, VEPH1, VESTAR, VEZF1, VEZT, VGF, VGLL3, VGLL4, VHL, VIL1, VILL, VIM, VIM-AS1, VIPAS39, VIPR1, VIPR2, VIRMA,
VIRMA-DT, VKORC1, VKORC1L1, VLDLR, VLDLR-AS1, VMA12, VMA21, VMA22, VMAC, VMP1, VN1R103P, VNN1, VOPP1, VPS11, VPS13A, VPS13B, VPS13B-DT, VPS13C, VPS13D, VPS16, VPS18, VPS25, VPS26A, VPS26B, VPS26BP1,
VPS26C, VPS28, VPS29, VPS33A, VPS33B, VPS33B-DT, VPS35, VPS35L, VPS36, VPS37A, VPS37B, VPS37C, VPS37D, VPS39, VPS41, VPS45, VPS4A, VPS4B, VPS50, VPS51, VPS52, VPS53, VPS54, VPS72, VPS8,
VPS9D1, VPS9D1-AS1, VRK1, VRK2, VRK3, VRTN, VSIG10, VSIG10L, VSIG2, VSIR, VSNL1, VSTM2L, VTA1, VTI1A, VTI1B, VTN, VTRNA1-1, VTRNA1-2, VTRNA1-3, VTRNA2-1, VWA1, VWA2, VWA3B, VWA5A, VWA5B2,
VWA7, VWA8, VWA8-AS1, VWCE, VWDE, VXN, WAC, WAPL, WAPL-DT, WARS1, WARS2, WARS2-AS1, WAS, WASF1, WASF2, WASF3, WASHC2A, WASHC2C, WASHC2FP, WASHC3, WASHC4, WASHC5, WASL, WASL-DT, WBP1,
WBP11, WBP2, WBP2NL, WBP4, WDCP, WDFY1, WDFY2, WDFY3, WDFY3-AS2, WDFY4, WDHD1, WDPCP, WDR1, WDR11, WDR11-DT, WDR12, WDR13, WDR17, WDR18, WDR19, WDR20, WDR24, WDR25, WDR26, WDR27,
WDR3, WDR31, WDR33, WDR35, WDR35-DT, WDR36, WDR37, WDR38, WDR4, WDR41, WDR43, WDR44, WDR45, WDR45B, WDR46, WDR47, WDR48, WDR5, WDR53, WDR54, WDR55, WDR59, WDR5B, WDR5B-DT, WDR6,
WDR62, WDR7, WDR70, WDR73, WDR74, WDR75, WDR76, WDR77, WDR81, WDR82, WDR83, WDR83OS, WDR87, WDR89, WDR90, WDR91, WDR93, WDSUB1, WDTC1, WEE1, WEE2-AS1, WFDC1, WFDC10A, WFDC12, WFDC3,
WFIKKN1, WFIKKN2, WHAMM, WHR1, WHRN, WHSC1L2P, WIF1, WIPF1, WIPF2, WIPF3, WIPI1, WIPI2, WIZ, WLS, WNK1, WNK3, WNK4, WNT1, WNT10A, WNT10B, WNT11, WNT2B, WNT3, WNT5A, WNT5B,
WNT9B, WRAP53, WRAP73, WRN, WRNIP1, WSB1, WSB2, WSCD1, WSCD2, WT1, WT1-AS, WTAP, WTIP, WWC2, WWC2-AS1, WWC2-AS2, WWC3, WWOX, WWP1, WWP2, WWTR1, WWTR1-AS1, XAB2, XBP1, XDH,
XIAP, XIST, XK, XKR4, XKR4-AS1, XKR5, XKR6, XKR9, XNDC1N, XPA, XPC, XPNPEP1, XPNPEP3, XPO1, XPO4, XPO5, XPO6, XPO7, XPOT, XPOTP1, XPR1, XRCC1, XRCC2, XRCC3, XRCC4,
XRCC5, XRCC6, XRN1, XRN2, XRRA1, XTBD1, XXYLT1, XYLB, XYLT2, YAE1, YAE1-DT, YAF2, YAP1, YARS1, YARS2, YBEY, YBX1, YBX1P7, YBX2, YBX3, YDJC, YEATS2, YEATS4, YES1, YIF1A,
YIF1B, YIPF1, YIPF2, YIPF3, YIPF4, YIPF5, YIPF6, YIPF7, YJU2, YJU2B, YKT6, YLPM1, YME1L1, YOD1, YPEL1, YPEL2, YPEL3, YPEL3-DT, YPEL4, YPEL5, YRDC, YTHDC1, YTHDC2, YTHDF1, YTHDF2,
YTHDF3, YWHAB, YWHAE, YWHAG, YWHAH, YWHAQ, YWHAZ, YY1, YY1AP1, Y_RNA, Z82214.1, Z82244.2, Z83851.1, Z93241.1, Z93930.2, Z93930.3, Z94721.1, Z95114.4, Z97200.1, Z97205.2, Z97653.1, Z97989.1, Z98752.4, Z98884.1, Z99572.1,
Z99774.1, Z99943.1, ZACN, ZAP70, ZAR1, ZAR1L, ZBBX, ZBED1, ZBED11, ZBED3, ZBED3-AS1, ZBED4, ZBED5, ZBED5-AS1, ZBED6, ZBED8, ZBED8L, ZBTB1, ZBTB10, ZBTB11, ZBTB11-AS1, ZBTB12, ZBTB14, ZBTB16, ZBTB17,
ZBTB18, ZBTB2, ZBTB20, ZBTB21, ZBTB22, ZBTB24, ZBTB25, ZBTB26, ZBTB3, ZBTB32, ZBTB33, ZBTB34, ZBTB35, ZBTB37, ZBTB38, ZBTB39, ZBTB4, ZBTB40, ZBTB41, ZBTB43, ZBTB44, ZBTB44-DT, ZBTB45, ZBTB46, ZBTB47,
ZBTB48, ZBTB49, ZBTB5, ZBTB6, ZBTB7A, ZBTB7B, ZBTB7C, ZBTB8A, ZBTB8B, ZBTB9, ZC2HC1A, ZC2HC1C, ZC3H10, ZC3H11A, ZC3H12A, ZC3H12C, ZC3H12D, ZC3H13, ZC3H14, ZC3H15, ZC3H18, ZC3H3, ZC3H4, ZC3H6, ZC3H7A,
ZC3H7B, ZC3H8, ZC3HAV1, ZC3HAV1L, ZC3HC1, ZC4H2, ZCCHC10, ZCCHC17, ZCCHC18, ZCCHC2, ZCCHC24, ZCCHC4, ZCCHC7, ZCCHC8, ZCCHC9, ZCRB1, ZCWPW1, ZCWPW2, ZDHHC1, ZDHHC11, ZDHHC12, ZDHHC13, ZDHHC14, ZDHHC15, ZDHHC16,
ZDHHC17, ZDHHC18, ZDHHC19, ZDHHC1P1, ZDHHC2, ZDHHC20, ZDHHC21, ZDHHC23, ZDHHC24, ZDHHC3, ZDHHC4, ZDHHC5, ZDHHC6, ZDHHC7, ZDHHC8, ZDHHC8BP, ZDHHC9, ZEB1, ZEB1-AS1, ZEB2, ZEB2-AS1, ZER1, ZFAND1, ZFAND2A, ZFAND2A-DT,
ZFAND2B, ZFAND3, ZFAND3-DT, ZFAND4, ZFAND5, ZFAND6, ZFAS1, ZFAT, ZFC3H1, ZFHX2, ZFHX3, ZFHX3-AS1, ZFP1, ZFP14, ZFP2, ZFP28, ZFP28-DT, ZFP3-DT, ZFP30, ZFP36, ZFP36L1, ZFP36L2, ZFP37, ZFP41, ZFP42,
ZFP62, ZFP64, ZFP69, ZFP69B, ZFP82, ZFP90, ZFP91, ZFPL1, ZFPM1, ZFR, ZFR2, ZFTA, ZFTRAF1, ZFX, ZFX-AS1, ZFYVE1, ZFYVE16, ZFYVE19, ZFYVE21, ZFYVE26, ZFYVE27, ZFYVE28, ZFYVE9, ZG16B, ZGPAT,
ZGRF1, ZHX1, ZHX1-C8orf76, ZHX2, ZHX3, ZIC1, ZIC2, ZIC3, ZIK1, ZIM2, ZKSCAN1, ZKSCAN2, ZKSCAN2-DT, ZKSCAN3, ZKSCAN4, ZKSCAN5, ZKSCAN7, ZKSCAN8, ZMAT1, ZMAT2, ZMAT3, ZMAT5, ZMIZ1, ZMIZ1-AS1, ZMIZ2,
ZMPSTE24, ZMYM1, ZMYM2, ZMYM3, ZMYM4, ZMYM5, ZMYM6, ZMYND10, ZMYND11, ZMYND12, ZMYND19, ZMYND8, ZNF10, ZNF101, ZNF106, ZNF107, ZNF112, ZNF114, ZNF12, ZNF121, ZNF123P, ZNF132, ZNF133, ZNF134, ZNF135,
ZNF136, ZNF138, ZNF14, ZNF140, ZNF141, ZNF142, ZNF143, ZNF143-AS1, ZNF146, ZNF148, ZNF155, ZNF16, ZNF160, ZNF165, ZNF169, ZNF17, ZNF174, ZNF175, ZNF177, ZNF18, ZNF180, ZNF181, ZNF182, ZNF184, ZNF185,
ZNF189, ZNF19, ZNF195, ZNF2, ZNF20, ZNF200, ZNF202, ZNF205, ZNF207, ZNF211, ZNF212, ZNF213, ZNF213-AS1, ZNF214, ZNF215, ZNF217, ZNF219, ZNF22, ZNF22-AS1, ZNF221, ZNF222, ZNF223, ZNF224, ZNF225, ZNF225-AS1,
ZNF226, ZNF227, ZNF229, ZNF23, ZNF230, ZNF230-DT, ZNF232, ZNF232-AS1, ZNF233, ZNF234, ZNF235, ZNF236, ZNF236-DT, ZNF239, ZNF24, ZNF248, ZNF25, ZNF25-DT, ZNF250, ZNF251, ZNF252P, ZNF252P-AS1, ZNF253, ZNF254, ZNF256,
ZNF257, ZNF26, ZNF260, ZNF263, ZNF264, ZNF266, ZNF267, ZNF268, ZNF271P, ZNF273, ZNF274, ZNF276, ZNF277, ZNF28, ZNF280A, ZNF280B, ZNF280C, ZNF280D, ZNF281, ZNF282, ZNF283, ZNF284, ZNF285, ZNF286A, ZNF286B,
ZNF292, ZNF296, ZNF3, ZNF30, ZNF300, ZNF300P1, ZNF302, ZNF304, ZNF311, ZNF316, ZNF317, ZNF318, ZNF319, ZNF32, ZNF320, ZNF321P, ZNF322, ZNF324, ZNF324B, ZNF326, ZNF329, ZNF331, ZNF333, ZNF334, ZNF335,
ZNF337, ZNF337-AS1, ZNF33A, ZNF33B, ZNF34, ZNF341, ZNF341-AS1, ZNF343, ZNF345, ZNF346, ZNF347, ZNF35, ZNF350, ZNF354A, ZNF354B, ZNF354C, ZNF358, ZNF362, ZNF367, ZNF37A, ZNF37BP, ZNF382, ZNF383, ZNF384, ZNF385A,
ZNF385B, ZNF385C, ZNF385D, ZNF391, ZNF394, ZNF395, ZNF396, ZNF397, ZNF398, ZNF407, ZNF407-AS1, ZNF408, ZNF41, ZNF410, ZNF414, ZNF415, ZNF416, ZNF417, ZNF418, ZNF419, ZNF420, ZNF423, ZNF425, ZNF426, ZNF426-DT,
ZNF428, ZNF429, ZNF43, ZNF430, ZNF431, ZNF432, ZNF433, ZNF433-AS1, ZNF436, ZNF436-AS1, ZNF438, ZNF439, ZNF44, ZNF440, ZNF441, ZNF442, ZNF443, ZNF444, ZNF445, ZNF446, ZNF449, ZNF45, ZNF451, ZNF460, ZNF460-AS1,
ZNF461, ZNF462, ZNF468, ZNF470, ZNF470-DT, ZNF471, ZNF473, ZNF48, ZNF480, ZNF483, ZNF484, ZNF485, ZNF486, ZNF487, ZNF488, ZNF490, ZNF491, ZNF492, ZNF496, ZNF497, ZNF500, ZNF501, ZNF502, ZNF503, ZNF503-AS2,
ZNF506, ZNF507, ZNF510, ZNF511, ZNF511-PRAP1, ZNF512, ZNF512B, ZNF513, ZNF514, ZNF516, ZNF516-AS1, ZNF517, ZNF518A, ZNF518B, ZNF519, ZNF524, ZNF525, ZNF526, ZNF527, ZNF528, ZNF528-AS1, ZNF529, ZNF529-AS1, ZNF530, ZNF532,
ZNF536, ZNF540, ZNF542P, ZNF543, ZNF544, ZNF546, ZNF547, ZNF548, ZNF549, ZNF550, ZNF551, ZNF552, ZNF554, ZNF555, ZNF556, ZNF557, ZNF558, ZNF559, ZNF559-ZNF177, ZNF561, ZNF561-AS1, ZNF562, ZNF563, ZNF564, ZNF565,
ZNF566, ZNF566-AS1, ZNF567, ZNF568, ZNF569, ZNF56P, ZNF57, ZNF570, ZNF571, ZNF571-AS1, ZNF572, ZNF573, ZNF574, ZNF575, ZNF576, ZNF577, ZNF578, ZNF579, ZNF580, ZNF581, ZNF582, ZNF582-DT, ZNF583, ZNF584, ZNF585A,
ZNF585B, ZNF586, ZNF587, ZNF587B, ZNF589, ZNF592, ZNF593, ZNF594, ZNF594-DT, ZNF596, ZNF597, ZNF598, ZNF599, ZNF600, ZNF605, ZNF606, ZNF606-AS1, ZNF607, ZNF608, ZNF609, ZNF610, ZNF611, ZNF613, ZNF614, ZNF615,
ZNF616, ZNF620, ZNF621, ZNF622, ZNF623, ZNF624, ZNF625, ZNF627, ZNF628, ZNF629, ZNF630, ZNF638, ZNF639, ZNF641, ZNF644, ZNF646, ZNF648, ZNF649, ZNF649-AS1, ZNF652, ZNF652-AS1, ZNF653, ZNF654, ZNF655, ZNF66,
ZNF664, ZNF665, ZNF667, ZNF667-AS1, ZNF668, ZNF669, ZNF670, ZNF670-ZNF695, ZNF671, ZNF672, ZNF674, ZNF674-AS1, ZNF677, ZNF680, ZNF681, ZNF682, ZNF683, ZNF684, ZNF687, ZNF687-AS1, ZNF688, ZNF689, ZNF69, ZNF691, ZNF691-DT,
ZNF692, ZNF692-DT, ZNF696, ZNF697, ZNF699, ZNF7, ZNF70, ZNF700, ZNF701, ZNF703, ZNF704, ZNF706, ZNF708, ZNF709, ZNF71, ZNF710, ZNF711, ZNF713, ZNF714, ZNF721, ZNF724, ZNF730, ZNF732, ZNF736, ZNF737,
ZNF738, ZNF74, ZNF740, ZNF746, ZNF747, ZNF747-DT, ZNF749, ZNF75A, ZNF75D, ZNF76, ZNF761, ZNF763, ZNF764, ZNF765, ZNF766, ZNF767P, ZNF768, ZNF77, ZNF770, ZNF771, ZNF772, ZNF773, ZNF774, ZNF775, ZNF776,
ZNF777, ZNF778, ZNF778-DT, ZNF780A, ZNF780B, ZNF781, ZNF782, ZNF783, ZNF784, ZNF785, ZNF786, ZNF787, ZNF789, ZNF79, ZNF790, ZNF790-AS1, ZNF791, ZNF793, ZNF793-AS1, ZNF799, ZNF8, ZNF8-DT, ZNF8-ERVK3-1, ZNF800, ZNF805,
ZNF808, ZNF81, ZNF813, ZNF814, ZNF816, ZNF816-ZNF321P, ZNF818P, ZNF821, ZNF823, ZNF827, ZNF829, ZNF83, ZNF830, ZNF833P, ZNF835, ZNF836, ZNF837, ZNF839, ZNF84, ZNF84-DT, ZNF841, ZNF843, ZNF844, ZNF845, ZNF85,
ZNF850, ZNF850-DT, ZNF852, ZNF860, ZNF862, ZNF865, ZNF875, ZNF876P, ZNF878, ZNF879, ZNF880, ZNF888, ZNF890P, ZNF891, ZNF892, ZNF90, ZNF91, ZNF92, ZNF93, ZNFX1, ZNHIT1, ZNHIT2, ZNHIT3, ZNHIT6, ZNRD2,
ZNRF1, ZNRF2, ZNRF3, ZNRF3-AS1, ZP1, ZP3, ZPBP, ZPR1, ZRANB2, ZRANB2-DT, ZRANB3, ZRSR2, ZSCAN1, ZSCAN10, ZSCAN12, ZSCAN16, ZSCAN16-AS1, ZSCAN18, ZSCAN2, ZSCAN20, ZSCAN21, ZSCAN22, ZSCAN23, ZSCAN25, ZSCAN26,
ZSCAN29, ZSCAN30, ZSCAN31, ZSCAN32, ZSCAN5A, ZSCAN5A-AS1, ZSCAN9, ZSWIM1, ZSWIM3, ZSWIM4, ZSWIM6, ZSWIM7, ZSWIM8, ZSWIM9, ZUP1, ZW10, ZWILCH, ZWINT, ZXDC, ZYG11A, ZYX, ZZEF1, ZZZ3
